Organism: Homo sapiens
Source: Harmonizome dataset DisGeNET Gene-Disease Associations
Set type: disease
Association: gene-disease associations curated from genetic association studies
Measurement: genetic association by data aggregation from genome-wide association and other genetic association studies

Genes (7):
FGF23, PHEX, ALPL, CYP2R1, PTH, CTNS, CYP27B1

Set: Rachitic Rosary
A row of beadlike prominences at the junction of a rib and its cartilage, resembling a rosary. (Human Phenotype Ontology, HP_0000897)
Link: https://www.disgenet.org/browser/0/1/0/C4551565
